Organism: Homo sapiens
Source: Enrichr library Rummagene signatures
Set type: gene sets mined from supplementary tables of open-access papers
Resource: https://rummagene.com/

Labelled up (645):
ABCA6, ABCD2, ABI3, ACADM, ACAP1, ACCS, ACO2, ACOT11, ACTC1, ACTN2, ACYP2, ADAM28, ADAMTSL5, ADCY5, ADPRH, ADPRHL1, ADSS1, AHRR, AIFM3, ALDOC, ANGPT4, ANKRD1, ANKRD2, ANKRD33B, ANKZF1,
ANXA6, AP3B2, APOBEC3B, APOBEC3D, APOBEC3F, APOBEC3G, APOBEC3H, APOL1, APOL2, APOL3, APOL4, APOLD1, AQP7, AQP7B, AQP7P3, ARHGAP17, ARHGAP30, ARHGAP31, ARHGAP4, ARHGAP45, ARHGDIB, ARHGEF1, ARHGEF18, ARID5A, ASB2,
ASIP, ASPHD2, ASPNAT, ATF5, ATOH8, ATP1A2, ATP2A3, ATPAF1, B4GALT6, BAALC, BATF, BCL2, BCL2A1, BCL6B, BHLHE22, BID, BMF, BTK, BTN2A1, BTN2A2, BTN2A3P, C1QTNF9, C1QTNF9B, C6, CABLES1,
CACNA1C, CACNA1I, CACNA2D3, CAMK1D, CAMK2B, CARD11, CARMIL2, CASQ2, CAVIN2, CBFA2T3, CCDC32, CCDC69, CCDC88B, CCL8, CCM2, CCR10, CCR7, CD22, CD27, CD274, CD300A, CD300LG, CD37, CD38, CD40,
CD52, CD69, CD74, CD79B, CD83, CDH19, CDIN1, CEACAM21, CELF2, CERKL, CHADL, CIITA, CILP, CKMT2, CLEC14A, CMTM5, CMYA5, CNTFR, COL9A2, COLEC11, COLQ, COQ10A, CORO1A, CORO6, CORO7,
COX17, COX6A2, COXFA4, CPNE5, CPT1B, CRIP1, CRIP3, CRTC2, CRYAB, CSDC2, CSPG4, CSRP3, CTF1, CTNNA3, CTSH, CTXND1, CXCL13, CYBC1, CYFIP2, CYLD, CYREN, CYSLTR1, DBNL, DEFB124, DENND1C,
DENND2D, DERL3, DES, DEXI, DGCR6, DGCR6L, DGKG, DGLUCY, DHX58, DIRAS1, DOC2B, DOCK10, DOCK2, DOK1, DOK3, DPY19L2, DPY19L2P1, DPY19L2P2, DTX1, DUSP2, DUSP22, DUSP4, EAF2, EDA2R, EEF1A2,
EIF2AK3, ELMO1, EPM2A, FABP3, FAM156A, FAM156B, FAM81A, FBXO41, FBXO46, FBXO6, FCGR2A, FCGR2B, FCGR2C, FCHSD2, FCMR, FERMT3, FGD2, FHL2, FHOD1, FITM1, FKBP11, FLI1, FLRT1, FMNL3, FNBP1,
FNDC4, FOXE3, FPGT-TNNI3K, FRMD5, FSD2, GADD45B, GALNT16, GANC, GAS2, GBE1, GGTA1, GNG7, GOT1, GPHN, GPR132, GPR150, GPR17, GPR183, GPR4, GRAP, GRAPL, GRIK3, GRIP2, GRK2, GSTM1,
GSTM5, GYS1, HERPUD1, HIC1, HILPDA, HLA-DMA, HLA-DMB, HLA-DOA, HLA-DOB, HLA-DQA1, HLA-DQA2, HLA-DQB1, HLA-DQB2, HLA-DRA, HLA-DRB1, HLA-DRB3, HLA-DRB4, HLA-DRB5, HMCN2, HOGA1, HP, HPR, HRC, HSPA1B, HSPB7,
HTRA3, HTT, HVCN1, ICAM2, ICOSLG, IER5, IFI30, IFI44, IFI44L, IFIH1, IFITM1, IFITM3, IGSF9B, IKBKB, IKZF2, IL10, IL10RA, IL10RB, IL11RA, IL12RB1, IL15RA, IL16, IL17RB, IL27RA, IL4I1,
IL7, INPP5B, INPP5D, INSYN1, IRAG2, IRAK4, IRF5, IRF7, IRF8, IRF9, ISCU, ISG20, ITGB7, ITPRIPL1, JADE2, JCHAIN, KANK3, KAT8, KCNAB2, KCNIP2, KCNIP3, KCNN4, KCTD18, KDM4B, KIAA1755,
KLHL33, KLHL6, KSR1, LAG3, LAMP5, LARGE1, LAT2, LCN10, LCN6, LDB3, LDLRAD2, LGALS9, LGALS9B, LGALS9C, LGI4, LHCGR, LHX6, LILRA1, LILRA2, LILRA3, LILRA4, LILRA6, LILRB1, LILRB2, LILRB5,
LIMD2, LPAR5, LPCAT1, LRCH1, LRRC39, LRRK1, LSMEM2, LURAP1, LY75, LY75-CD302, LYSMD2, MACROD1, MACROD2, MAN2B1, MAOB, MAP3K14, MAP3K8, MAP4K1, MAP4K2, MAPK11, MB, MCF2L, MCOLN2, MDFIC, MDH1,
MEF2C, MEF2D, MEOX1, MFNG, MGAT3, MICA, MICAL1, MICB, MIDEAS, MLIP, MMD, MNDA, MNMIP1, MOK, MPP3, MREG, MRNIP, MROH7, MTRF1, MUS81, MX1, MX2, MYH6, MYH7, MYH7B,
MYL2, MYL3, MYL7, MYO1G, MYOM1, MYOM2, MYOZ2, NCKAP1L, NDRG4, NDUFA5, NEBL, NEFH, NEK6, NFKB2, NFKBID, NFKBIE, NICN1, NIPA1, NLRC5, NMRK2, NPHP4, NPPA, NPR2, NPY1R, NR4A3,
NRAP, NRROS, NSMCE3, OAS3, OBSCN, OPA3, ORAI2, OXCT1, P2RX5, P2RX6, PAK1, PARP10, PARVG, PASK, PCBP3, PCDHGA2, PCDHGA3, PCDHGA5, PCDHGB1, PCDHGB8P, PDCD1, PDCD1LG2, PDE1B, PDE1C, PDK1,
PDK2, PDK4, PDZD2, PEAR1, PEBP4, PHACTR1, PHF11, PHKG1, PI16, PID1, PIGZ, PIK3CD, PIM2, PINK1, PKP2, PLA2G5, PLCG2, PLEK, PLEKHA2, PLEKHO1, PLN, PLPP7, PLXDC1, PLXNA4, PML,
POLM, POLN, POPDC2, POU2F2, PPFIA4, PPM1K, PPP1R12B, PPP1R16B, PPP1R18, PPP1R1C, PPP1R3G, PPP1R9B, PPP6R1, PRCD, PRDM1, PRDM15, PRKCB, PRKN, PROB1, PSD4, PTK2B, PTPN18, PTPN6, PTPN7, PTPRCAP,
PYHIN1, PYROXD2, RAC2, RAD51D, RAD9A, RAPGEF1, RASAL3, RASGRP3, RASSF4, RBM24, RCAN2, RCSD1, REC8, RELB, RELL2, REM1, RFTN1, RFTN2, RGS1, RGS11, RGS14, RGS3, RGS9, RHBDF2, RHBDL1,
RHOF, RIC1, RILPL2, RINL, RNASEK, RNF112, RNF207, RPS10, RPS6KA1, RSPO4, RUBCNL, RUNX3, S100B, SAMD10, SAMSN1, SASH3, SCIMP, SCN4B, SCN5A, SEMA4A, SEPTIN6, SEPTIN7, SFMBT2, SGCA, SH3BGR,
SH3BP1, SH3BP2, SH3RF2, SHANK3, SHE, SHFL, SIDT1, SIPA1, SLAIN1, SLAMF6, SLC15A3, SLC15A4, SLC17A9, SLC25A12, SLC25A34, SLC25A4, SLC25A45, SLC2A5, SLC2A6, SLC4A3, SMARCA2, SMYD2, SNTA1, SNX11, SNX22,
SNX29, SNX29P2, SOCS1, SORCS1, SORCS2, SORCS3, SOX10, SP100, SPAAR, SPARCL1, SPIB, SPN, SRL, SRRM3, ST3GAL2, ST3GAL6, STAMBPL1, STAT5A, STK4, STOX1, STRADA, SUSD3, SYMPK, SYN3, SYNDIG1,
TAMALIN, TAPBPL, TASL, TBC1D10C, TBC1D22A, TBX2, TCAP, TEC, TENM2, TEP1, TEX9, TFEB, THBS3, TIFA, TMC6, TMC8, TMEM143, TMEM243, TMEM268, TMEM273, TNFAIP3, TNFRSF14, TNFRSF4, TNFRSF8, TNFSF4,
TNFSF9, TNNC1, TNNI3, TNNI3K, TNNT2, TRAF1, TRAF3, TRAF5, TRDN, TRIM14, TRIM54, TRIM69, TRPV2, TTC9, TYK2, UBA7, UBE2J1, UCN, UGT8, UNC119, UNC93B1, USHBP1, UVRAG, VAMP1, VEGFD,
VIPR2, VIT, VWF, WARS1, WDFY4, WDR31, WDR91, WIPF1, WNK2, WNK4, WSCD2, WTIP, ZBTB47, ZDHHC11, ZDHHC11B, ZDHHC14, ZNF318, ZNF366, ZNF385B, ZNF672

Gene list: PMC6961210-mmc4.xlsx-Nerve UP-Ensembl Gene ID
Study: PMC6961210
